# AAA+ ATPase domain

Organism: Caenorhabditis elegans
Source: WormEnrichr library InterPro Domains 2019
Set type: genes whose proteins contain a domain or belong to a family

Genes (34):
spas-1 mei-1 cdc-48.2 spg-7 atp-2 ruvb-1 ymel-1 dhc-1 rpt-1 snrp-200 rpt-2 pch-2 atad-3 pgp-3 rfc-4 wht-1 nsf-1 pgp-1 mcm-4 figl-1 mspn-1 ruvb-2 wht-3 lex-1 lonp-2
rpt-3 rpt-4 rpt-5 ced-7 lonp-1 mac-1 nubp-1 cdc-48.1 cdc-48.3
